# mitotic DNA replication preinitiation complex assembly

Organism: Caenorhabditis elegans
Source: Gene Ontology annotations
Aspect: biological process
Evidence codes: IBA biological aspect of ancestor

Any DNA replication preinitiation complex assembly that is involved in mitotic cell cycle.

Genes annotated directly (1):
- evl-18 (Cell division control protein 45 homolog): involved in, IBA

Identifier: GO:1902977
Synonyms: DNA replication preinitiation complex formation involved in mitotic cell cycle; pre-IC complex assembly involved in mitotic cell cycle
Parent terms: is a DNA replication preinitiation complex assembly; is a mitotic cell cycle process; part of mitotic DNA replication
